# COACH Syndrome 3

Organism: Homo sapiens
Source: Rat Genome Database disease ontology annotations
Evidence codes: IAGP association of genotype and phenotype

Genes annotated directly (1):
- RPGRIP1L (RPGRIP1 like): IAGP from OMIM; IAGP from ClinVar PMID:16199547; IAGP from ClinVar PMID:17558409; 4 more

Identifier: DOID:9007694
Synonyms: COACH3
Parent terms: is a COACH syndrome
